# PI103

Organism: Homo sapiens
Source: KEA3, KinomeScan library
Content: kinases bound by a drug in KINOMEscan assays

Kinases bound (3):
- PIK3CB (phosphatidylinositol-4,5-bisphosphate 3-kinase catalytic subunit beta)
- PIK3C2B (phosphatidylinositol-4-phosphate 3-kinase catalytic subunit type 2 beta)
- PIK3CA (phosphatidylinositol-4,5-bisphosphate 3-kinase catalytic subunit alpha)
